UBR2 (Homo sapiens): relations recorded in curated interaction databases

UBR2 interacts with ALDH18A1 (BioGRID) [PMID 25582440]; ASB6 (IntAct/BioGRID) [PMID 28514442]; ATE1 (BioGRID) [PMID 32366662]; ATF3 (BioGRID) [PMID 32692156]; ATXN3 (BioGRID) [PMID 30455355]; BAG6 (BioGRID) [PMID 24981174]; BRCA1 (BioGRID) [PMID 26831064, 34591612]; C1orf87 (BioGRID) [PMID 33961781]; CA6 (BioGRID) [PMID 33961781]; CBL (BioGRID) [PMID 36470425]; CELA3B (BioGRID) [PMID 33961781]; CFC1 (BioGRID) [PMID 33961781]; CHRDL2 (BioGRID) [PMID 33961781]; CIMIP4 (IntAct/BioGRID) [PMID 26186194, 28514442, 33961781]; CLCC1 (BioGRID) [PMID 25582440]; CLEC2D (BioGRID) [PMID 33961781]; CRHBP (IntAct/BioGRID) [PMID 28514442]; CRIPTO (BioGRID) [PMID 33961781]; CROCC (IntAct/BioGRID) [PMID 28514442]; CRYAA (BioGRID) [PMID 24453475]; DEFB110 (BioGRID) [PMID 33961781]; DKK4 (BioGRID) [PMID 33961781]; DUSP26 (BioGRID) [PMID 27432908]; EGLN3 (BioGRID) [PMID 26972000]; EPHA7 (IntAct/BioGRID) [PMID 25582440, 35384245].
UBR2 interacts with EPPK1 (BioGRID) [PMID 25582440]; FAF1 (IntAct/BioGRID) [PMID 18775313]; FAF2 (IntAct/BioGRID) [PMID 18775313]; FOXJ3 (IntAct/BioGRID) [PMID 25609649]; GADD45GIP1 (BioGRID) [PMID 33961781]; GCFC2 (IntAct/BioGRID) [PMID 26186194, 28514442, 33961781]; GFAP (IntAct/BioGRID) [PMID 28514442]; GH2 (BioGRID) [PMID 33961781]; H2AC20 (BioGRID) [PMID 20080676, 22616001]; H2BC10 (BioGRID) [PMID 22616001]; H2BC4 (BioGRID) [PMID 22616001]; H2BC6 (BioGRID) [PMID 22616001]; H2BC7 (BioGRID) [PMID 22616001]; H2BC8 (BioGRID) [PMID 22616001]; HEPACAM2 (IntAct/BioGRID) [PMID 28514442]; HERC5 (BioGRID) [PMID 35671810]; HLA-DPB1 (BioGRID) [PMID 33961781]; HNRNPA1 (BioGRID) [PMID 17643375]; HNRNPL (BioGRID) [PMID 28611215]; HOXA7 (BioGRID) [PMID 33961781]; HS3ST2 (IntAct/BioGRID) [PMID 28514442, 33961781]; HYAL1 (IntAct/BioGRID) [PMID 28514442, 33961781]; IBSP (BioGRID) [PMID 33961781]; IGF2 (BioGRID) [PMID 33961781]; IGFBP4 (BioGRID) [PMID 33961781].
UBR2 interacts with IL25 (BioGRID) [PMID 33961781]; INS (BioGRID) [PMID 33961781]; INSL5 (IntAct/BioGRID) [PMID 28514442, 33961781]; LYPD6B (BioGRID) [PMID 33961781]; METTL15 (BioGRID) [PMID 25582440]; METTL2A (IntAct/BioGRID) [PMID 28514442]; MRM1 (IntAct/BioGRID) [PMID 26186194, 28514442, 33961781]; MRPL50 (IntAct/BioGRID) [PMID 26496610]; MRPS11 (BioGRID) [PMID 33961781]; MYC (IntAct/BioGRID) [PMID 17314511]; MYZAP (BioGRID) [PMID 26186194]; NDUFS3 (BioGRID) [PMID 25582440]; NES (IntAct/BioGRID) [PMID 26496610]; NOG (BioGRID) [PMID 33961781]; NRP1 (IntAct/BioGRID) [PMID 28514442, 33961781, 34709727]; NTAN1 (BioGRID) [PMID 32366662]; NTAQ1 (BioGRID) [PMID 32366662]; NUDT16 (BioGRID) [PMID 33961781]; NUDT6 (IntAct/BioGRID) [PMID 26186194, 28514442, 33961781]; NXPH2 (IntAct/BioGRID) [PMID 26186194, 28514442]; PAK5 (IntAct/BioGRID) [PMID 28514442]; PAM (IntAct/BioGRID) [PMID 26186194, 28514442, 33961781]; PARD6B (IntAct/BioGRID) [PMID 26496610]; PARL (IntAct/BioGRID) [PMID 31617661]; PCNA (IntAct) [PMID 26030842].
UBR2 interacts with PDP2 (IntAct/BioGRID) [PMID 25582440, 27880917]; PKN1 (IntAct/BioGRID) [PMID 32296183]; PLEKHO2 (IntAct/BioGRID) [PMID 26186194, 28514442, 33961781]; PLXDC2 (IntAct/BioGRID) [PMID 26186194, 28514442, 33961781]; PMEPA1 (BioGRID) [PMID 33961781]; PNLIPRP1 (IntAct/BioGRID) [PMID 28514442]; POLR2M (BioGRID) [PMID 26186194]; PON2 (IntAct/BioGRID) [PMID 26186194, 28514442]; PSMC2 (BioGRID) [PMID 26344197]; RCC1L (BioGRID) [PMID 33961781]; RECQL4 (BioGRID/HPRD) [PMID 15317757]; RGS8 (IntAct/BioGRID) [PMID 28514442]; RHOB (BioGRID) [PMID 31871319]; SGO1 (IntAct/BioGRID) [PMID 26496610]; SIL1 (IntAct/BioGRID) [PMID 28514442]; SMOC1 (IntAct/BioGRID) [PMID 28514442, 33961781]; SNX18 (BioGRID) [PMID 25582440]; SOD2 (IntAct/BioGRID) [PMID 26186194, 28514442, 33961781]; SPC24 (BioGRID) [PMID 33961781]; SPCS3 (BioGRID) [PMID 33961781]; SPINK2 (IntAct/BioGRID) [PMID 28514442, 33961781]; SRY (BioGRID) [PMID 33961781]; SULF2 (BioGRID) [PMID 33961781]; SUOX (IntAct/BioGRID) [PMID 32296183]; TEX19 (BioGRID) [PMID 33961781].
UBR2 interacts with TGFB1 (BioGRID) [PMID 27684187]; TGOLN2 (BioGRID) [PMID 35696571]; TIRAP (IntAct/BioGRID) [PMID 21903422]; TRIM67 (BioGRID) [PMID 36215168]; UBC (BioGRID) [PMID 16196087]; UBE2A (BioGRID) [PMID 25582440, 26344197]; UBE2B (BioGRID/HPRD) [PMID 14585983, 20080676, 25582440, 32366662]; UBE2D2 (BioGRID) [PMID 29643511]; UBE2H (BioGRID) [PMID 22616001]; UBE2O (BioGRID) [PMID 31268597]; UBE2Z (BioGRID) [PMID 21816346]; UBR1 (HPRD) [PMID 15317757]; UBXN1 (IntAct/BioGRID) [PMID 18775313]; UBXN2B (BioGRID) [PMID 26389662]; UBXN7 (IntAct/BioGRID) [PMID 18775313]; VIRMA (BioGRID) [PMID 29507755]; WNT10A (BioGRID) [PMID 33961781]; YJU2B (IntAct/BioGRID) [PMID 28514442, 33961781]; YWHAE (BioGRID) [PMID 23472066]; ZRANB1 (BioGRID) [PMID 33853758, 35944360].